# RNA cap binding

Organism: Bos taurus
Source: Gene Ontology annotations
Aspect: molecular function
Evidence codes: IBA biological aspect of ancestor; IEA electronic annotation; ISS sequence or structural similarity

Binding to a 7-methylguanosine (m7G) group or derivative located at the 5' end of an RNA molecule.

Genes annotated directly (2):
- MCTS1 (MCTS1 re-initiation and release factor): enables, ISS
- NCBP3 (nuclear cap binding subunit 3): enables, IBA; IEA

Genes annotated directly: enables, IEA (4):
- LARP1 (La ribonucleoprotein 1, translational regulator)
- NCBP1 (nuclear cap binding protein subunit 1)
- NCBP2 (nuclear cap binding protein subunit 2)
- SNUPN (snurportin 1)

Further genes annotated to more specific terms (9):
- A0A3Q1MRS1
- AGO2 (argonaute RISC catalytic component 2)
- DCPS (decapping enzyme, scavenger)
- EIF3D (eukaryotic translation initiation factor 3 subunit D)
- EIF4E (eukaryotic translation initiation factor 4E)
- EIF4E1B (eukaryotic translation initiation factor 4E family member 1B)
- EIF4E2 (eukaryotic translation initiation factor 4E family member 2)
- EIF4E3 (eukaryotic translation initiation factor 4E family member 3)
- GEMIN5 (gem nuclear organelle associated protein 5)

Identifier: GO:0000339
Parent terms: is a RNA binding
Child terms with annotated genes: RNA 7-methylguanosine cap binding (12); mRNA cap binding (3)
